Progressive Familial Intrahepatic Cholestasis 11
Homo sapiens, Rat Genome Database disease ontology annotations

A progressive familial intrahepatic cholestasis caused by homozygous mutation in the SEMA7A gene on chromosome 15q24.

Identifier: DOID:9008279
Synonyms: PFIC11
Parent terms: is a progressive familial intrahepatic cholestasis
Evidence codes: IAGP association of genotype and phenotype

Genes annotated directly (1):
- SEMA7A (semaphorin 7A (JohnMiltonHagen blood group)): IAGP from ClinVar; IAGP from OMIM
